Organism: Mus musculus
Source: miEAA, NPInter mature

microRNAs (1):
mmu-miR-7b-5p

microRNA set: NONMMUG033418
